# PPP5D1

Organism: Homo sapiens
Source: miEAA, NPInter mature

microRNAs (35):
- hsa-miR-103a-2-5p
- hsa-miR-1224-3p
- hsa-miR-1249-3p
- hsa-miR-129-2-3p
- hsa-miR-129-5p
- hsa-miR-143-3p
- hsa-miR-185-3p
- hsa-miR-196b-3p
- hsa-miR-212-5p
- hsa-miR-299-3p
- hsa-miR-29a-5p
- hsa-miR-29b-2-5p
- hsa-miR-3184-3p
- hsa-miR-320b
- hsa-miR-320c
- hsa-miR-320d
- hsa-miR-335-3p
- hsa-miR-384
- hsa-miR-409-5p
- hsa-miR-423-5p
- hsa-miR-4306
- hsa-miR-4429
- hsa-miR-4644
- hsa-miR-4770
- hsa-miR-485-3p
- hsa-miR-503-3p
- hsa-miR-5195-3p
- hsa-miR-543
- hsa-miR-6088
- hsa-miR-665
- hsa-miR-668-3p
- hsa-miR-6884-5p
- hsa-miR-7-2-3p
- hsa-miR-874-3p
- hsa-miR-96-5p
